Relations of Homo sapiens DDX25 in MSigDB transcription factor motif sets, through Pathway Commons

DDX25 has its expression controlled by FOXO4; PITX2; REST; STAT1; STAT5A.